Curated Gene Ontology annotations of one organism
Evidence codes: IDA direct assay; ISS sequence or structural similarity

carotenoid biosynthetic process (biological process, GO:0016117)
- crtB (Phytoene synthase): involved in, ISS

geranylgeranyl diphosphate biosynthetic process (biological process, GO:0033386)
- crtE (Geranylgeranyl diphosphate synthase): involved in, IDA PMID:1495965

pentose-phosphate shunt (biological process, GO:0006098)
- gnd (6-phosphogluconate dehydrogenase, decarboxylating): involved in, ISS

15-cis-phytoene synthase activity (molecular function, GO:0046905)
- crtB: enables, ISS

NAD binding (molecular function, GO:0051287)
- gap (Glyceraldehyde-3-phosphate dehydrogenase): enables, ISS

geranylgeranyl diphosphate synthase activity (molecular function, GO:0004311)
- crtE: enables, IDA PMID:1495965

glucosyltransferase activity (molecular function, GO:0046527)
- crtX (Zeaxanthin glucosyltransferase): enables, IDA PMID:1409639

glyceraldehyde-3-phosphate dehydrogenase (NAD+) (phosphorylating) activity (molecular function, GO:0004365)
- gap: enables, ISS

lycopene beta cyclase activity (molecular function, GO:0045436)
- crtY (Lycopene beta-cyclase): enables, ISS

phosphogluconate dehydrogenase (decarboxylating) activity (molecular function, GO:0004616)
- gnd: enables, ISS

Organism: Pseudescherichia vulneris
